coenzyme A transport
Sus scrofa, Gene Ontology annotations

The directed movement of coenzyme A into, out of or within a cell, or between cells, by means of some agent such as a transporter or pore. Coenzyme A, 3'-phosphoadenosine-(5')diphospho(4')pantatheine, is an acyl carrier in many acylation and acyl-transfer reactions in which the intermediate is a thiol ester.

Identifier: GO:0015880
Parent terms: is a organophosphate ester transport; is a nucleobase-containing compound transport; is a sulfur compound transport
Child terms with annotated genes: coenzyme A transmembrane transport (3)
Aspect: biological process
Evidence codes: IEA electronic annotation

Genes annotated directly (1):
- SLC25A16 (solute carrier family 25 member 16): involved in, IEA

Further genes annotated to more specific terms (2):
- SLC25A42 (solute carrier family 25 member 42)
- SLC25A17 (solute carrier family 25 member 17)
